Transcription factor: ZFP57 (ZFP57 zinc finger protein)
Species: Homo sapiens
Database: ChEA3 tissue library, muscle
Content: genes co-expressed with the factor in samples of this tissue

Co-expressed genes (300):
GYG1P2, ANXA3, RP11-476J6.1, STAT4, REC8, RP11-275A14.1, SLC25A5P4, AC104131.1, RP11-693N9.1, H2AP, MYL4, SLC8A1, ERICH5, GUCY1A1, NEBL, SH3GL3, ALPK2, MYL7, DNAAF3, GCNT2, RP11-373A6.1, OGDHL, RP4-743O11.1, LDHB, RP11-846F4.10,
MYBPC3, FAM110C, LRRC49, ZDHHC23, FOLH1B, RP11-350D17.3, EDN2, CPVL, RP11-56H7.2, DPYSL3, SAMTOR, PRKCZ, CARS1P2, HOPX, OXCT1, EXOC6B, EZR, PDE6B, MTUS2, POPDC2, FASTKD1, LAPTM4B, SYTL5, PLN, KIFAP3,
FBH1, CHMP4C, ICA1, TMEM71, ZNF211, TNNI3, PAM, B3GALNT1, TMEM178A, SNX24, ANKRD1, CHKA, CFAP57, HACD1, EMILIN2, SYNDIG1, FAAH2, PCDHA8, RP11-478B11.2, NME1P1, MYL6, SYT9, ARMCX6, FAM133A, ZNF702P,
STK39, KCNJ5, CIB2, MDH1, CIAPIN1, TTC39A, RP3-412A9.12, STARD4, RNF207, CTD-2587H24.4, DHDH, U82695.5, LRATD2, DENND5A, ENTPD4, OFD1, CLGN, PLA2G12B, TNNT2, VPS45, DRC11, PALM2AKAP2, PNLDC1, LL0XNC01-16G2.1, PFKP,
KRT8P24, HEPH, SLC4A3, OR8B2, LRRC1, HSPD1P10, DENND5B, TIGD3, ITGB1BP2, DPY19L2P1, SLC30A3, CACNA1B, SLC5A1, KRT18P3, ERBB4, TMX2, PYGB, TUSC3, TUBB8P7, CYFIP2, OR13H1, WEE1, MYZAP, DPY19L2, HCG4P8,
CIR1P2, DLG3, ALOXE3, OC90, OR7E11P, NLRP7, XPR1, PLCXD3, FMR1NB, LGI3, KIDINS220, KRTAP10-7, CHRNA2, EVPLL, RYR2, HLA-G, TNK1, SLC25A41, NHLH1, AC080125.1, CRYBA4, ERBB2, CRYBB2, DNAJC5G, KCNH2,
VCX3A, OR7E35P, TEX19, FRMD5, NAB1, QRSL1P1, AASS, TPSP2, HTR3C, CABP2, ERVV-2, KRTAP10-4, TMEM95, NAA40, OR10N1P, RP11-751L19.1, MATCAP2, RP1-102G20.2, MIR1915HG, RP11-529A4.12, RP11-293B7.1, AKIRIN1, KCNJ4, KEL, MMP15,
DNAJC6, B4GALNT3, UBA3, SIPA1L2, NPBWR1, BRSK1, ADCY6, LIN9, RPS5P7, DMRTB1, TRMU, KDM6A, CLDN6, AP000593.5, CFAP144P1, SPSB4, CMTM5, RNF8, OSBPL9, ZNF69, CIMAP3, MAEA, RP1-37N7.5, CRLF2, XRCC6P1,
BMP5, NANOS2, TPM1, FRMD4B, RP11-274M17.2, SORCS3, CAB39L, ZFAND2A, KCNMB4, INTS6L, PPIC, CADM4, SYNGR3, STIP1, CORIN, BIK, HMGCS1, PKP2, OR2H2, NSDHL, DUSP5, HMGN1P33, AKAP8L, FAM169A, ASPG,
IGSF3, NIPSNAP1, TLE6, EHD4, NPPA, TRIM24, EID2, PNMA3, BMP7, HSPA6, HSPH1, NRTN, NEK3, RP11-374I15.1, KRTAP10-3, CRIP2, HSPE1, CDH3, S1PR1, CNN1, PNCK, STARD3NL, TMEM163, AC011043.1, PDCD6IPP1,
CRIPTO, AL121657.4, ZNF732, TM6SF2, RP11-566K19.5, LARS2, B3GNT2, VCX, CREM, PUDPP3, OCIAD2, CHCHD6, GALE, PLEKHA7, ADCY5, CACNB2, GCOM1, SSX4, SSX4B, EXOC2, NUDT17, ADGRB2, AL133244.1, MORN4, THOC6,
COX6A1, RAB17, ATP2B3, FAM131C, CFAP53, RHNO1, LYZL4, CTPS2, CCDC187, TBX20, GM2A, MAP9, EFNB3, DEDD2, POM121L13P, C8orf88, TLCD5, GABBR1, TBX10, CXADR, TANC1, ZNF610, KLHL3, FBN2, SORBS2
